Organism: Homo sapiens
Source: GeneSigDB
Tissue: Bone Marrow
Study organism: Human
Platform: affy_U133A
Source paper: PMID 15167912, Table21

Genes (14):
ANXA4 CLASP2 EPHA3 GAD2 IFNA10 MSR1 MSTN NUP98 PTHLH RABL2B SCLY SOS2 TCIM TMEFF1

Signature: BoneMarrow_Liu04_20genes_thalidomide
Table 2 The 10 most significantly up- and downregulated genes following culture with s-thalidomide in U266 cells
